fragile X syndrome
Xenopus laevis, Alliance of Genome Resources disease annotations

A syndrome that is characterized by moderate to severe mental retardation, macroorchidism, and distinct facial features, including long face, large ears, and prominent jaw, and has material basis in X-linked inheritance and a loss of FMR1 function.

Identifier: DOID:14261
Synonyms: Fra(X) Syndrome; fragile X-F mental retardation syndrome; Fragile X Mental Retardation Syndrome; Fragile X Syndromes; FRAXA Syndrome; FRAXA Syndromes
Parent terms: is a X-linked dominant disease; is a syndrome; is a Sex Chromosome Disorders; is a X-Linked Intellectual Developmental Disorders
Child terms with annotated genes: fragile X-associated tremor/ataxia syndrome (2); X-linked intellectual developmental disorder 109 (2)
Evidence codes: IEA electronic annotation

Associated genes (5):
- fmr1.L (fragile X messenger ribonucleoprotein 1 L homeolog): implicated via orthology, IEA based on FMR1 (Hsa)
- fmr1.S (fragile X messenger ribonucleoprotein 1 S homeolog): implicated via orthology, IEA based on FMR1 (Hsa)
- mmp9.2.L (matrix metallopeptidase 9 gene 2 L homeolog): marker via orthology, IEA based on MMP9 (Hsa)
- mmp9.2.S (matrix metallopeptidase 9 gene 2 S homeolog): marker via orthology, IEA based on MMP9 (Hsa)
- mmp9.S (matrix metallopeptidase 9 gene 1 S homeolog): marker via orthology, IEA based on MMP9 (Hsa)

Further genes annotated to more specific terms (2):
- aff2.L (AF4/FMR2 family member 2 L homeolog)
- aff2.S (AF4/FMR2 family member 2 S homeolog)
